# Paresis of extensor muscles of the big toe

Organism: Homo sapiens
Source: Human Phenotype Ontology gene annotations

Genes with this phenotype in their diseases (6):
- HSPB1 (heat shock protein family B (small) member 1): neuronopathy, distal hereditary motor, type 2B (OMIM:608634)
- IMPDH2 (inosine monophosphate dehydrogenase 2): Autosomal dominant dopa-responsive dystonia (ORPHA:98808, occasional)
- HSPB8 (heat shock protein family B (small) member 8): neuronopathy, distal hereditary motor, type 2A (OMIM:158590)
- MFN2 (mitofusin 2): Autosomal dominant Charcot-Marie-Tooth disease type 2A2 (ORPHA:99947, frequent)
- NR4A2 (nuclear receptor subfamily 4 group A member 2): Autosomal dominant dopa-responsive dystonia (ORPHA:98808, occasional)
- GCH1 (GTP cyclohydrolase 1): Autosomal dominant dopa-responsive dystonia (ORPHA:98808, occasional)

Identifier: HP:0002601
Parent terms: is a Abnormal hallux morphology; is a Distal muscle weakness
